Set: SKMEL31
Species: Homo sapiens
Database: Harmonizome dataset CCLE Cell Line Gene CNV Profiles
Description: disease: malignant melanoma (Cell Line Ontology, CLO_0009046)
Set type: cell line
Association: gene-cell line associations by copy number variation of gene across cell lines
Measurement: copy number variation by microarray

High copy number (777):
GSTT4, TRPC7, CDKN1B, GPR19, MIR613, APOLD1, DDX47, MIR614, LINC01252, LOC100506314, GPRC5D, HTR7P1, FAM234B, GSG1, DDX12P, CREBL2, EMP1, RPL13AP20, HEBP1, LINC00987, PZP2P, PZP, DUSP16, LOC642846, PRB3,
LINC01559, PRB4, GPRC5A, CLEC6A, M6PR, PHC1, KLRG1, RIMKLB, A2M-AS1, A2M, LINC00612, TNFRSF1A, PLEKHG6, SCNN1A, LTBR, CD9, ZNF705A, POU5F1P3, CLEC4A, IFFO1, GAPDH, MRPL51, SCARNA10, NCAPD2, VAMP1,
LRRC23, PMS2P5, STAG3L2, GTF2IRD2, NCF1, TMEM248, SBDS, ASL, SPDYE7P, LOC493754, CRCP, LINC01005, GUSB, VKORC1L1, LINC00174, GTF2IRD1P1, RABGEF1, SNORA22, CCT6A2P, NTF3, LINC00937, NSUN5P2, CLEC4E, CLEC4D, AICDA,
MFAP5, A2ML1, ZNF680, YWHAEP1, LOC641746, ZNF107, LRP6, POM121, CLEC1B, LAG3, PTMS, CD69, CD4, LOC374443, CLEC2A, KLRF1, KLRF2, CLEC12A, CLEC12B, KLRB1, CLEC2B, CLECL1, CLEC2D, LIMK1, METTL27,
C3AR1, FOXJ2, CLDN4, BICDL3P, NECAP1, CLDN3, ABHD11, MIR4284, ELN, TMEM270, EIF4H, LAT2, MIR590, VPS37D, RFC2, NANOG, NANOGNB, CLEC4C, ING4, PIANP, ACRBP, NOP2, SCARNA11, LPAR5, CHD4,
GPR162, P3H3, GNB3, TPI1, USP5, SPSB2, CDCA3, ZNF727, CASTOR2, BCL2L14, DSTNP2, RCC1L, GTF2IRD2B, NCF1C, KCTD7, TBL2, MLXIPL, BCL7B, GTF2I, FZD9, NDUFA9, DYRK4, AKAP3, BAZ1B, MIR4651,
RHBDD2, ATN1, C12orf57, PTPN6, MIR141, MIR200C, CD27, CD27-AS1, TAPBPL, ENO2, SCARNA12, PHB2, MAGOHB, RBP5, C1RL-AS1, C1RL, EMG1, C1R, LPCAT3, C1S, SNORA14A, KLRA1P, ZNF679, TAS2R31, TMEM120A,
POR, PRR4, PRH1, TAS2R10, TAS2R9, CCL26, TAS2R20, TAS2R50, TAS2R13, INTS4P2, PRH2, TAS2R14, MDH2, TAS2R19, LOC441242, CCL24, STYXL1, LOC100287704, NCF1B, STAG3L3, ZNF138, ZNF117, OLR1, ZNF273, ERV3-1,
GABARAPL1, CCT6A3P, STAG3L4, PMS2P4, MIR3914-2, MIR3914-1, STX1A, DNAJC30, FKBP6, BUD23, MANSC1, LOH12CR2, CLEC1A, CLEC9A, CLEC7A, CLIP2, GRIN2B, ZNF735, COPS7A, KCNA1, KCNA5, ACSM4, NTAN1, TRIM74, STAG3L1,
TRIM73, CD163, DPPA3, GDF3, APOBEC1, NSUN5P1, CD163L1, SPDYE5, ZNF736, POM121C, ZNF384, FDPSP2, RPL13P5, GALNT17, KLRC1, DTX2, TRIM50, FERRY3, RAD51AP1, FGF6, GALNT8, KCNA6, ZNF92, GTF2IRD2P1, NSUN5,
ZNF733P, CLSTN3, PEX5, TAS2R8, TAS2R7, KLRD1, TMEM52B, KLRC4, GTF2IRD1, RRN3, MLF2, SBDSP1, PMS2P3, SRRM3, HSPB1, YWHAG, SSC4D, ZP3, ETV6, YBX3, FGF23, ATF7IP, MIR3180-4, ANO2, POMZP3,
H4C16, H2AJ, WBP11, GUCY2C, PLBD1, ABCC6P2, MGST1, TIGAR, VWF, NPIPA1, ART4, SMCO3, C12orf60, STRAP, LMO3, RERG, TAS2R30, BORCS5, PARP11, TPST1, LOC100507424, RHNO1, FOXM1, POT1, HYAL6P,
WASL, FGL2, HYAL4, NDUFA5, IQUB, ASB15, LMOD2, LOC574538, SLC6A12, NOMO1, ERP27, ARHGDIB, PDE6H, MGP, FAM66C, CCDC146, EPS8, PTPRO, MIR484, ABCC1, ARHGEF34P, OR2A7, TMEM229A, NOBOX, TAS2R42,
NDE1, MIR490, AGK, SPAM1, GSAP, GPR37, LOC154872, ZC3HAV1L, KIAA1549, CHRM2, LOC283440, LOC349160, ZC3HAV1, NRIP2, ITFG2, FKBP4, CALN1, SKP1P2, TAS2R16, TSPAN9, CRACR2A, PRMT8, RNF148, RNF133, CACNA1C-IT3,
KLRK1, KLRC4-KLRK1, RERGL, MIR4468, PIP, MARF1, PRSS37, OR9A4, CLEC5A, TAS2R38, TAS2R3, TAS2R4, SSBP1, TAS2R5, DENND11, WEE2-AS1, WEE2, APTR, DERA, TPK1, LOC100130880, SLC13A1, CREB3L2, PTPN12, RSBN1L,
TMEM213, PTN, CACNA1C-AS1, DGKI, ATP6V0A4, SVOPL, TULP3, AUTS2, FEZF1-AS1, FEZF1, CACNA1C-AS4, TYW1B, MPV17L, MIR3654, CLEC2L, KLRG2, FMC1, HIPK2, CEP20, RPL13AP17, TRIM24, PHTF2, TMEM60, LOC100129148, LUC7L2,
FMC1-LUC7L2, IFT56, LINC00940, MIR3649, LOC541473, DCP1B, WNT5B, AHCYL2, OR2A5, AKR1D1, ADCK2, NDUFB2-AS1, NDUFB2, DENND2A, TAS2R40, CASP2, GSTK1, TMEM139, LINC00942, OR6W1P, OR6V1, FBXL14, MIR3974, AASS, KDM7A-DT,
MKRN1, RAB19, PTPRZ1, SLC37A3, MRPS33, OR2A25, OR2A12, LOC93432, OR2A2, MIR548F4, TPI1P2, TNPO3, MOXD2P, B4GALNT3, OR2A14, CTNNA2, WDR91, TMEM140, CYREN, STRA8, REPIN1, LINC00996, RARRES2, LOC728743, ZNF775,
GIMAP7, GIMAP8, GIMAP4, LRRC61, ZBED10P, ZNF800, UBN2, MIR592, SLC13A4, FAM180A, STMP1, GIMAP6, GIMAP1, TMEM176A, TMEM176B, GIMAP1-GIMAP5, GIMAP5, NUP205, AOC1, MIR3907, WDR86-AS1, CRYGN, WDR86, GBX1, NUB1,
SMO, TSPAN33, ASB10, CHPF2, ABCF2, MIR671, SMARCD3, LOC407835, CNOT4, KCNH2, ASIC3, ABCB8, FASTK, TMUB1, CDK5, XRCC2, SLC4A2, LRTM2, CUL1, ATG9B, NOS3, TBXAS1, STRIP2, LUZP6, MTPN,
KDM7A, OR9A2, OR6B1, STYK1, TAS2R60, TAS2R41, ZYX, FAM131B, EPHA1, OR2F1, CLCN1, CADPS2, GCC1, FSCN3, ARF5, PAX4, BMERB1, FLJ40288, AGBL3, METTL2B, GARIN1A, LINC01000, ATP6V1F, KCP, LOC100130705,
IRF5, UPK3BL1, CALU, CCDC136, OPN1SW, FLNC, ADIPOR2, GARIN1B, POLR2J2, OR2F2, RHEB, AGAP3, ACTR3B, PRB2, EZH2, ABCC6, TRPV5, KEL, SOFU1, EPHB6, TRPV6, PLXNA4, WNT16, TSPAN12, MIR129-1,
LEP, PRRT4, IMPDH1, RBM28, MIR593, ING3, PRKAG2-AS1, SND1-IT1, PRKAG2, PARP12, BPGM, HILPDA, INSIG1, KDM5A, CCDC77, PAXIP1-AS2, AKR1B1, SLC35B4, C7orf33, LRGUK, CNPY1, DTX2P1-UPK3BP1-PMS2P11, EN2, PODXL, GALNT11,
PDIA4, MYH11, RAD52, CACNA2D4, SMKR1, CPA1, MIR335, MESTIT1, CEP41, MEST, CPA2, SSMEM1, CPA5, CPA4, FABP5P3, LINC01003, PAXIP1, PAXIP1-DT, HTR5A-AS1, KLRC3, HTR5A, RNF32, RNF32-DT, CPED1, RNY4,
LRRC4, GNAT3, LOC285889, PRB1, MIR153-2, LINC00244, FAM3C, GALNTL5, CALD1, ZNF467, KRABD3, SSPOP, AKR1B10, AKR1B15, TMEM178B, DLD, LRRN3, MGC27345, MNX1-AS1, MNX1, NINJ2, GIMAP2, NOM1, LMBR1, ZNF746,
ZNF777, ZNF282, ZNF212, ZNF783, ZNF786, LOC155060, ZNF425, ZNF398, KLF14, TSGA13, COPG2, KLHDC10, TMEM209, LOC100506585, LINC-PINT, UBE3C, DNAJB6, SHH, ZNF767P, MIR183, MIR96, RNA5SP244, MIR182, EXOC4, NRF1,
SLC26A3, CBLL1, LAMB1, LAMB4, PRSS58, SYPL1, CDHR3, PDXDC1, ALG10, PMS2P9, NAMPT, GRM8, PRSS1, PNPLA8, CCDC71L, ATP6V0E2, ATP6V0E2-AS1, UBE2H, MKLN1, MIR595, HBP1, GPR85, SMIM30, SLC2A3, PPP1R3A,
ARMC10, SEMA3C, RPL19P12, NAPEPLD, TMEM168, PMPCB, CAPZA3, PLCZ1, MIR29A, MIR29B1, ZNF277, KMT2C, KCND2, MAGI2-AS3, HGF, GNAI1, ORAI2, EFCAB10, RINT1, ATXN7L1, MIR4467, LRWD1, ALKBH4, POLR2J, MIR5090,
EIF3IP1, SLCO1B3, LINC00689, SLC26A4-AS1, DUS4L, BCAP29, SLC26A4, PSMC2, COG5, DNAJC2, GPR22, ZNF862, ZC3HC1, MTRNR2L6, LINC02903, DNAJB9, THAP5, SLC2A14, MIR5707, LRRC17, PIK3CG, PRKAR2B, PKD1P1, FBXL13, POLR2J3,
ESYT2, MAGI2-AS2, PRSS46P, SAMTOR, ERC1, LOC100289561, SPDYE6, PRKRIP1, SLC26A5, SND1, MIR4285, CHCHD3, SRPK2, TAS2R39, WNK1, NCAPG2, RELN, MIR3666, CD36, LHFPL3-AS1, KMT2E-AS1, FOXP2, LOC100630923, RASA4CP, SPDYE1,
DPY19L2P2, LOC100133091, FGD4, H3-5, SH2B2, YARS2, STARD3NL, LINC01004, ACTR3C, RASA4, KMT2E, CUX1, NEUROD6, PIK3C2G, LOC100506393, AOAH-IT1, MYL10, HERPUD2, VIPR2, SPDYE2B, SPDYE2, TES, LSMEM1, IFRD1, LHFPL3-AS2,
MIR1200, PDE3A

Low copy number (645):
TTC29, ITGB1BP1, ADAM17, IAH1, WDR37, BNIP3, ST6GALNAC5, PPP2R2D, UBE2O, MANBA, PWWP2B, NKX6-2, LINC01164, CPSF3, LINC01168, LINC02870, LINC00645, YWHAQ, MGMT, MBOAT2, RAB11FIP3, MIR1973, SGSH, CARD14, JAK2,
NFKB1, IMPA2, CATSPER3, LINC00305, ADGRA1, LRRC27, MIR3920, ANGPTL5, CEP126, CFAP300, AASDHPPT, CASP12, CASP4, MSANTD4, CASP1, LOC643923, CASP5, ELMOD1, DDI1, ALKBH8, DPYSL4, KBTBD3, C11orf87, LOC100132078, MIR4491,
MIR34C, MIR34B, HOATZ, LAYN, NKAPD1, TEX12, PIH1D2, BCO2, IL18, PLET1, SDHD, TIMM8B, FDXACB1, CRYAB, NCAM1-AS1, ANKK1, C11orf52, DLAT, RDX, DIXDC1, ALG9, HSPB2, HSPB2-C11orf52, PPP2R1B, MIR4301,
TMPRSS5, CLDN25, CFAP68, ZW10, POGLUT3, ACAT1, C11orf65, NPAT, SLN, SLC35F2, CUL5, SLC26A11, MIR4441, FDX1, ARHGAP20, MXI1, POU2AF2, COLCA1, MGC16025, DDX10, EMB, TAF1B, LRIG2, ARHGAP42, MMP8,
MMP27, MMP3, MMP1, MMP10, WTAPP1, MMP12, MMP20, TMEM123, CARD16, CARD17P, CARD18, LOC643733, MIR4693, MMP13, NXPE2, POU2AF1, BTG4, PTS, TTC12, HTR3A, HTR3B, REXO2, USP28, SIK2, NXPE4,
ATM, ZC3H12C, NXPE1, POU2AF3, POLR1HASP, GRIA4, SUSD4, CFAP46, KNDC1, UTF1, MIR202, VENTX, RAB39A, DCUN1D5, YAP1, BIRC2, MMP7, BIRC3, MIR548T, NNMT, CADM1, STK32C, MIR199A2, VAMP4, MIR214,
MIR3120, DNM3OS, MYOC, METTL13, PIGC, MIR2467, MIR4269, MIR4440, RBM7, C11orf71, CBX3P2, SMCHD1, CYCSP52, ETV3, ETV3L, SH2D2A, INSRR, FCRL4, CRABP2, METTL25B, ISG20L2, MRPL24, PRCC, HDGF, CD1C,
CD1A, LOC646268, NES, BCAN, FILIP1, SPTBN5, TOP1P1, FMO2, FMO6P, GORAB, PRRX1, MIR1295A, FMO3, MIR1295B, DRD2, NCAM1, EXPH5, TNFSF4, TNFSF18, PRDX6, FASLG, SELE, SUCO, C1orf105, LOC730159,
ANKRD45, KLHL20, METTL18, GAS5, SNORD74, SNORD78, SNORD44, SNORD79, SNORD81, SNORD80, SNORD75, SNORD77, SNORD76, GAS5-AS1, ZBTB37, SNORD47, FIRRM, SCYL3, LTAP1, CFAP141, MIR190B, RPS27, CRTC2, CREB3L4, JTB,
RAB13, SLC39A1, FCRL5, MIR557, FCRL1, FCRL3, FCRL2, CD5L, MIR765, LRRC71, ARHGEF11, FMO4, OR10K2, CD1B, MIR9-1, MIR9-1HG, NAXE, TTC24, GPATCH4, RHBG, HAPLN2, BGLAP, TSACC, PAQR6, GLMP,
VHLL, TMEM79, SMG5, CCT3, LOC284294, JAKMIP3, TCERG1L, PDGFD, PRRC2C, ZBTB16, FMO1, RC3H1, CENPL, SELL, IL6R, HAX1, S100A5, ILF2, S100A4, S100A6, S100A3, S100A2, NPR1, S100A1, S100A16,
CHTOP, S100A14, S100A13, GATAD2B, SLC27A3, DENND4B, XCL2, XCL1, TPM3, MAEL, TADA1, POGK, ILDR2, CREG1, MPC2, ANKRD36BP1, SFT2D2, TIPRL, LOC100505918, NTRK1, PEAR1, OR6N2, OR6K6, OR6N1, OR6K2,
OR10T2, OR10K1, OR10R2, MEF2D, CD1E, OR10Z1, OR10X1, OR6P1, CD1D, FMO9P, ADCY10, PMF1, PMF1-BGLAP, IQGAP3, INPP5A, SCLT1, KPRP, LCE2A, LCE1F, LCE4A, GUCY1A2, LINC01142, OR6K3, MIR3119-2, MIR3119-1,
NTMT2, PRR9, LELP1, SPRR2G, SPRR2F, SPRR2C, SERPINC1, S100A12, S100A8, S100A7A, S100A7P3, S100A7, PGLYRP4, PGLYRP3, LORICRIN, DARS2, SLC9C2, SLC19A2, CCDC181, BLZF1, AQP10, ATP8B2, UBAP2L, SDHC, MPZ,
CFAP126, LOC100505795, DPT, NUP210L, GPA33, RCSD1, STYXL2, TBX19, LCE1B, LCE1A, AIM2, IVL, SMCP, LCE6A, SPRR2A, IFI16, SPRR2B, SPRR2E, SPRR1B, SPRR4, SPRR2D, SPRR1A, SPRR3, LOC440700, MIR3658,
MIR921, FAM78B, MNDA, RGS4, RGS5, HSD17B7, MIR556, C1orf226, SPATA46, UHMK1, MIR4654, GPR52, FCRLA, FCRLB, DUSP12, RPL31P11, F5, LCE1C, SNAPIN, USF1, DEDD, NIT1, NECTIN4, TSTD1, PFDN2,
PPOX, B4GALT3, UFC1, USP21, KLHDC9, ARHGAP30, PCP4L1, APOA2, FCER1G, NR1I3, MIR5187, TOMM40L, NDUFS2, ADAMTS4, LINC00626, ATP1B1, LINC01133, OR10J3, LMX1A, DUSP23, CFAP45, OR10J1, VSIG8, CRP, CADM3-AS1,
CADM3, ACKR1, CD247, POU2F1, MRPS14, GPR161, ITLN1, ITLN2, SPTA1, TMCO1, KCNJ10, PIGM, ATP1A2, SUMO1P3, DCAF8, PEA15, NHLH1, CASQ1, NCSTN, NUF2, PGR, SEMA4A, SLC25A44, SLAMF7, LY9,
LOC100506023, PYHIN1, CCDC190, SH2D1B, OLFML2B, KIAA0040, CHRNB2, F11R, OR10J5, APCS, TAGLN2, FCRL6, IGSF9, KRTCAP2, MUC1, THBS3, MTX1, MIR92B, TRIM46, PMVK, CKS1B, MIR4258, SHC1, PBXIP1, PYGO2,
ADAM15, ZBTB7B, LOC100505666, DCST1, EFNA4, EFNA3, DCST2, TNN, SSR2, PEX19, SCARNA3, SCARNA4, RXFP4, SNORA80E, RIT1, KHDC4, ARHGEF2, IGSF8, KCNJ9, SLAMF6, CD84, COPA, MIR555, RUSC1-AS1, RUSC1,
CLK2, SCAMP3, ENTREP3, FDPS, SYT11, ASAP2, SSX6P, DYNC2H1, UAP1, TRPC6, POU5F1P4, CACYBP, ATF6, PKLR, HCN3, TDRD10, UBE2Q1, SHE, FCER1A, SLAMF8, SNHG28, EFNA1, LENEP, FLAD1, MPZL1,
LAMTOR2, RAB25, MEX3A, UBQLN4, GON4L, GBA1, SLAMF1, OR6Y1, ASH1L-AS1, CCBE1, KPLCE, ASH1L, MSTO1, DCAF6, DNM3, SELP, YY1AP1, ADAR, RXRG, DPM3, SLC50A1, LMNA, HSPBAP1, SLC49A4, LOC100129550,
HSPA6, FCGR2A, GBA1LP, ALDH9A1, VANGL2, NR3C1, KIFAP3, KCNN3, PARP14, DTX3L, PARP15, SLAMF9, LRRC52, PAPPA2, MGST3, FAM74A3, SPATA31A3, ZNF658, ARHGAP26-AS1, NR0B1, PBX1, FAM162A, KPNA1, WDR5B, PDIA5,
S100A9, DDR2, NR3C2, MIX23, CSTA, KIRREL1, LOC400794, MROH9, NOS1AP, ASTN1, PARP9, NEGR1, DGKG, CD244, INTS3, COP1, OR2T27, OR4C46, OR4A5, RTL4, MYOZ3, RBM22, CD48, SYNPO, DCTN4,
NDST1, CD74, TCOF1, RPS14, ARSI, CAMK2A, CDX1, SEMA5B, UCK2, FAM27B, SLC6A7, ARHGAP26, FCGR3A, AQP7P1, OR4C16, PDGFRB, HSPA7, FCGR2C, OR5D16, TRIM51, OR7E5P, OR10AG1, OR5F1, OR5AS1, OR4C15,
FCGR3B, OR5D18, OR5L2, DAP3, OR5W2, OR5I1, FOXD4L5, TNR, FCGR2B, MSTO2P, DLEU2L, OR5D14, OR5D13, OR5L1, HDAC4, L1TD1, TM2D1, USP1, FOXD3, ALG6
